Organism: Danio rerio
Source: Gene Ontology annotations
Aspect: biological process
Evidence codes: IMP mutant phenotype

Genes annotated directly (2):
- myod1 (myogenic differentiation 1): acts upstream of or within, IMP PMID:17007832
- six1b (SIX homeobox 1b): acts upstream of or within, IMP PMID:19409884

GO term: extraocular skeletal muscle development
The process whose specific outcome is the progression of the extraocular skeletal muscle over time, from its formation to the mature structure. The extraocular muscle is derived from cranial mesoderm and controls eye movements. The muscle begins its development with the differentiation of the muscle cells and ends with the mature muscle. An example of this process is found in Mus musculus.
Identifier: GO:0002074
Parent terms: is a skeletal muscle tissue development; is a skeletal muscle organ development; part of camera-type eye development
